# hyperinduction of antimicrobial peptide expression after infection

Organism: Caenorhabditis elegans
Source: WormBase phenotype annotations

Animals exhibit hyperinduction of expression of an antimicrobial peptide after an infection, compared to control animals.

Genes whose perturbation gives this phenotype (28):
- C31H5.1 (AB hydrolase-1 domain-containing protein): (RNAi) WBPaper00049531
- fubl-1 (K Homology domain-containing protein): (RNAi) WBPaper00049531
- sri-43 (G protein-coupled receptor): (RNAi) WBPaper00049531
- Y38C1AB.5 (N-acetylgalactosaminide beta-1,3-galactosyltransferase): (RNAi) WBPaper00049531
- ykt-6 (synaptobrevin family protein): (RNAi) WBPaper00049531
- snf-9 (Sodium-dependent nutrient amino acid transporter 1): (RNAi) WBPaper00049531
- sre-16 (Serpentine Receptor, class E (Epsilon)): (RNAi) WBPaper00049531
- col-160 (Nematode cuticle collagen N-terminal domain-containing protein): (RNAi) WBPaper00049531
- mes-4 (Histone-lysine N-methyltransferase mes-4): (RNAi) WBPaper00049531
- ubc-17 (putative ubiquitin-conjugating enzyme protein 17): (RNAi) WBPaper00049531
- dpy-20 (Protein dumpy-20): (RNAi) WBPaper00049531
- nhr-80 (Nuclear hormone receptor family member nhr-80): (RNAi) WBPaper00049531
- sdc-2 (Sex determination and dosage compensation protein sdc-2): (RNAi) WBPaper00049531
- C26B9.3 (uncharacterized protein): (RNAi) WBPaper00049531
- T04C9.2 (uncharacterized protein): (RNAi) WBPaper00049531
- bus-2 (Hexosyltransferase): (RNAi) WBPaper00049531
- col-159 (Nematode cuticle collagen N-terminal domain-containing protein): (RNAi) WBPaper00049531
- F10C2.7 (Major facilitator superfamily (MFS) profile domain-containing protein): (RNAi) WBPaper00049531
- C13C4.6 (MFS domain-containing protein): (RNAi) WBPaper00049531
- rml-1 (UTP--glucose-1-phosphate uridylyltransferase): (RNAi) WBPaper00049531
- cpt-6 (Choline/carnitine acyltransferase domain-containing protein): (RNAi) WBPaper00049531
- bus-12 (uncharacterized protein): (RNAi) WBPaper00049531
- tkt-1 (transketolase): (RNAi) WBPaper00049531
- kola-1 (VWFA domain-containing protein): (RNAi) WBPaper00049531
- edg-1 (Protein edg-1): (RNAi) WBPaper00049531
- C14H10.3 (Pyridoxal-dependent decarboxylase domain-containing protein 1): (RNAi) WBPaper00049531
- T04G9.4 (L-aminoadipate-semialdehyde dehydrogenase-phosphopantetheinyl transferase): (RNAi) WBPaper00049531
- grd-1 (Ground-like domain-containing protein): (RNAi) WBPaper00049531

Identifier: WBPhenotype:0002459
Synonyms: Hipi
Parent terms: is a pathogen induced antimicrobial gene expression variant; is a antimicrobial gene expression increased
